abnormal gut flora balance
Mus musculus, Mouse Genome Informatics, Mammalian Phenotype annotations of single-gene genotypes

anomaly in the ratio of microorganisms that live in the digestive tracts of animals, many of which perform symbiotic functions to the host

Identifier: MP:0010377
Parent terms: is a abnormal digestive system physiology

Genes whose perturbation gives this phenotype (23):
- Fhip2b (FHF complex subunit HOOK interacting protein 2B): Fhip2b<em1Wwan>/Fhip2b<em1Wwan> PMID:31862898
- Myd88 (myeloid differentiation primary response gene 88): Myd88<tm1Aki>/Myd88<tm1Aki> PMID:21998396
- Pglyrp1 (peptidoglycan recognition protein 1): Pglyrp1<tm1Rdz>/Pglyrp1<tm1Rdz> PMID:20709292
- Pglyrp3 (peptidoglycan recognition protein 3): Pglyrp3<tm1Rdz>/Pglyrp3<tm1Rdz> PMID:20709292
- Aicda (activation-induced cytidine deaminase): Aicda<tm2.1Hon>/Aicda<tm2.1Hon> PMID:21258321
- Nlrp6 (NLR family, pyrin domain containing 6): Nlrp6<tm1Flv>/Nlrp6<tm1Flv> PMID:21565393
- Rnase4 (ribonuclease, RNase A family 4): Rnase4<em1Zpxu>/Rnase4<em1Zpxu> PMID:38987259
- Tlr5 (toll-like receptor 5): Tlr5<tm1Flv>/Tlr5<tm1Flv> PMID:20203013; Tlr5<tm1Aki>/Tlr5<tm1Aki> PMID:25172014
- Pglyrp4 (peptidoglycan recognition protein 4): Pglyrp4<tm1Rdz>/Pglyrp4<tm1Rdz> PMID:20709292
- Nlrp3 (NLR family, pyrin domain containing 3): Nlrp3<tm1Bhk>/Nlrp3<tm1Bhk> PMID:28939830
- Klk5 (kallikrein related-peptidase 5): Klk5<em1Mer>/Klk5<em1Mer> PMID:32461336
- Pycard (PYD and CARD domain containing): Pycard<tm1Flv>/Pycard<tm1Flv> PMID:21565393
- Prap1 (proline-rich acidic protein 1): Prap1<tm1Lex>/Prap1<tm1Lex> PMID:32629119
- Ccl28 (C-C motif chemokine ligand 28): Ccl28<tm1Takna>/Ccl28<tm1Takna> PMID:29237777
- Olfm4 (olfactomedin 4): Olfm4<tm1Gpro>/Olfm4<tm1Gpro> PMID:20534456
- Pglyrp2 (peptidoglycan recognition protein 2): Pglyrp2<tm1Rdz>/Pglyrp2<tm1Rdz> PMID:20709292
- Sugct (succinyl-CoA glutarate-CoA transferase): Sugct<tm1.2Kald>/Sugct<tm1.2Kald> PMID:31722069
- Adnp (activity-dependent neuroprotective protein): Adnp<em1Goz>/Adnp<+> PMID:34865853
- Ikzf1 (IKAROS family zinc finger 1): Ikzf1<tm1Kge>/Ikzf1<tm1Kge> PMID:7923373
- Il18 (interleukin 18): Il18<tm1Aki>/Il18<tm1Aki> PMID:21565393
- Percc1 (proline and glutamate rich with coiled coil 1): Percc1<tm1.1Lap>/Percc1<tm1.1Lap> PMID:31217582
- Reg3g (regenerating islet-derived 3 gamma): Reg3g<tm1.1Lvh>/Reg3g<tm1.1Lvh> PMID:21998396
- Fam3d (FAM3 metabolism regulating signaling molecule D): Fam3d<em1Wko>/Fam3d<em1Wko> PMID:33219235
